Organism: Homo sapiens
Source: ChEA3 tissue library, adipose
Content: genes co-expressed with the factor in samples of this tissue

Co-expressed genes (300):
ZNF222, NAE1, CHURC1-FNTB, KRABD1, HSF2BP, RBAK-RBAKDN, OIP5, PMF1-BGLAP, VRK1, ZNF143, ZHX1-C8orf76, YWHABP2, DHX40P1, CANX, ZNF622, LIN9, GTF3C6, LYLDT1, DRP2, CCDC47, AC002985.3, NT5C3AP1, ZBTB49, RP5-874C20.8, RP11-169K16.8,
RP3-369A17.6, PRRG2, MAEL, WFDC9, C6orf118, CTD-2026G22.1, GEM, SPEM1, CATSPER3, VASP, PRPF4, MPO, KRT17P5, PYDC1, TCN1, CTD-2583A14.10, RNF183, CD177, PIWIL4, LIPT2, RIBC1, RP11-1365D11.1, RASAL1, AC068533.7, SAAL1,
AC002310.11, CCDC62, MROH2B, PES1, EPX, RBM11, APOBEC3H, TCFL5, PHOSPHO2, S100A6, GAL3ST1, RPL28, ARPC4-TTLL3, TBATA, GMDS, CCL20, MTCL3, ABLIM2, LY75-CD302, ZNF569, SKOR1, CEACAM5, GYPA, ZSCAN20, CPSF4L,
ZIM2, INMT-MINDY4, UTP15, CFAP20DC, ARHGEF19, TSKS, ZNF852, SDCBP, GABRD, ZFP69, C8G, NHEJ1, C5orf34, CATSPER2P1, SNRPD2, RPS16, LRIF1, ABCB7, NLRP6, LENG1, LYPD3, AQP7P3, TRPC3, VWA2, NSMCE1,
CFAP57, ELL3, FCN3, COP1, EIF1, ART5, SHLD1, MSANTD3-TMEFF1, SYS1-DBNDD2, FXYD6-FXYD2, TMEM59, POT1, YBX3, TMEM87A, TRAIP, MTMR14, AIRE, ZNF530, LRRC23, ALDH3A1, HYLS1, GFRA3, TRAF3IP2, PTPN5, TTLL11,
ZFP37, ZNF221, NSMCE2, UBE2F, SLC25A32, CXCL13, ZNF502, RP11-762I7.5, ZNF420, KIF5A, CFAP65, ZNF30, ZMAT2, MRPS22, NAA50, YRDC, AP3B1, SCNN1G, TG, TMEM258, ZSWIM5, MPHOSPH6, KDM1B, LARS1, SPMIP6,
DNAJA2, LRRC56, SH2D2A, TBCE, PRPH, AC008074.1, AC074141.1, CDKN3, FSAF1, FIP1L1, MAT2B, PSME1, ZNF833P, PKIG, VBP1, PPIB, RNF2, ATG4A, UMAD1, SH2D4B, ZNF823, FDXACB1, SLC8A3, MRPL47, RHOC,
ADAMDEC1, CFAP61, ZNF223, MIER1, TRMT61B, PARN, HAUS8, RAP1A, CHD4, P2RY2, SPAG7, ZNF846, APOC3, ADM, TFB2M, SMIM5, MRPL17, CSTF2, CCDC15, LEMD3, TMIGD3, ALKAL2, NDUFV2, BCCIP, RP11-343C2.11,
TNNT3, ZNF45, CCNP, TRIT1, SLC35D2, PAK1IP1, WDR83, AIMP1, DCPS, ZFP1, QNG1, KRT77, S100A2, RHOA, ZNF559-ZNF177, FAM114A2, DDX47, SSRP1, RSPO2, TLE6, C16orf95, INTS8, CNOT10, FUBP3, CCNB1IP1,
RRP36, NUP133, MTM1, SLC25A17, USP39, UBLCP1, ORC3, INTS14, ZNF576, BATF, DHRS13, ETV7, PRMT1, TDRKH, PLEKHA4, SLC4A1AP, POLD3, DUS2, PSMC3IP, SELENOS, IGLV8-61, PSTPIP2, SPEF1, MAGOH, ZNF461,
ZNF260, MRPL39, VCP, PLRG1, TOE1, FRRS1, NAP1L4, TXNL4B, SUGCT, TMEM191A, GTF3C3, IMPACT, MIER3, PCGF1, INTS9, SRPK1, DNAJC6, ZNF410, C3orf38, CDC123, OGFOD1, TOP1MT, JPH1, ZNF593, DYRK4,
BUD31, ALKBH3, SWSAP1, SHF, NUP88, SLC25A12, SMAGP, PEX11G, SAE1, NSL1, IPPK, UQCRC1, ZBTB32, GPRASP3, WDR47, GART, CEBPZ, AC007192.4, NRAP, LAMTOR2, RAP1GDS1, TOR1AIP1, STRN3, LOC102724594, SAMM50

Transcription factor: ZNF670 (zinc finger protein 670)
